Factor: TOP1 (DNA topoisomerase I) (part 4 of 4)
Species: Homo sapiens
Database: GTRD 20.06
Method: at least one ChIP-seq meta-cluster of the factor in the promoter, -1000 to +100 bp from the transcription start site

Bound genes, continued:
RBMS3, RBMS3-AS3, RBMX2, RBP7, RBPJ, RBPJL, RBPMS, RBPMS-AS1, RBSN, RC3H2, RCBTB2, RCC1, RCC2-AS1, RCCD1, RCHY1, RCL1, RCN1, RCN2, RCOR3, RCVRN, RDH10, RDH10-AS1, RDH11, RDH13, RDH5,
RDM1, RDM1P5, RDX, RECQL, RECQL5, REEP1, REEP3, REEP6, REG4, REL, REL-DT, RELT, REPIN1, REPS1, RERE, RERG, RESF1, REST, RET, RETREG1, RETREG2, RETREG3, RETSAT, REV1, REV3L,
REXO1, REXO2, REXO4, REXO5, RF02164, RFC1, RFC2, RFC3, RFC4, RFESD, RFFL, RFPL2, RFT1, RFTN1, RFWD3, RFX1, RFX2, RFX3, RFXAP, RGL1, RGMA, RGMB, RGMB-AS1, RGS10, RGS12,
RGS14, RGS2, RGS20, RGS22, RGS3, RGS4, RGS5, RGS6, RGS9, RGS9BP, RHBDD2, RHBDF2, RHBG, RHCE, RHEB, RHOA, RHOB, RHOBTB2, RHOBTB2-AS1, RHOBTB3, RHOC, RHOF, RHOG, RHOU, RHPN2,
RIBC1, RIBC2, RIC8B, RIDA, RIF1, RIMKLA, RIMOC1, RIN1, RIN3, RING1, RINT1, RIOK1, RIOK2, RIOX1, RIOX2, RIPK1, RIPK2, RIPOR1, RIT1, RLF, RLIG1, RMC1, RMDN1, RMDN3, RMND1,
RMP24, RMP64, RN7SK, RN7SKP175, RN7SKP192, RN7SL1, RN7SL3, RN7SL346P, RN7SL368P, RN7SL382P, RN7SL429P, RN7SL444P, RN7SL472P, RN7SL521P, RN7SL525P, RN7SL646P, RN7SL648P, RN7SL688P, RN7SL736P, RN7SL784P, RNA5SP146, RNA5SP156, RNA5SP158, RNA5SP18, RNA5SP21,
RNA5SP293, RNA5SP323, RNA5SP333, RNA5SP448, RNA5SP456, RNASE11, RNASE4, RNASEH2A, RNASEK, RNASEK-C17orf49, RND1, RND2, RND3, RNF103, RNF103-CHMP3, RNF11, RNF111, RNF115, RNF121, RNF123, RNF128, RNF13, RNF135, RNF139, RNF139-DT,
RNF14, RNF141, RNF144A, RNF144B, RNF145, RNF146, RNF149, RNF157, RNF167, RNF168, RNF170, RNF181, RNF182, RNF19A, RNF19B, RNF207, RNF213-AS1, RNF214, RNF216, RNF216P1, RNF217, RNF217-AS1, RNF220, RNF225, RNF32,
RNF32-DT, RNF34, RNF38, RNF4, RNF43, RNF6, RNF8, RNFT2, RNH1, RNMT, RNPC3, RNPC3-DT, RNPS1, RNU1-1, RNU1-38P, RNU1-5P, RNU1-6P, RNU11, RNU2-17P, RNU2-2, RNU4-2, RNU4ATAC, RNU5A-1, RNU5D-1, RNU5E-1,
RNU5F-1, RNU6-1131P, RNU6-1236P, RNU6-1309P, RNU6-213P, RNU6-433P, RNU6-513P, RNU6-554P, RNU6-709P, RNU6-728P, RNU6-821P, RNU6-826P, RNU6-881P, RNU6-92P, RNU6-993P, RNU6ATAC, RNU6ATAC11P, RNU7-110P, RNU7-116P, RNU7-27P, RNVU1-14, RNVU1-15, RNVU1-19, RNVU1-21, RNVU1-22,
RNVU1-28, RNVU1-3, RNVU1-31, RNY1P10, RNY3, RO60, ROBO3, ROCK1, ROGDI, ROM1, ROPN1L, ROR1, ROR2, RORA-AS1, RP9P, RPA1, RPA2, RPA3, RPAIN, RPAP1, RPAP2, RPAP3, RPE65, RPF2, RPGR,
RPIA, RPL10A, RPL10P15, RPL11, RPL13A, RPL14, RPL15, RPL15P4, RPL17, RPL17-C18orf32, RPL18, RPL18A, RPL21P25, RPL22, RPL23A, RPL23AP79, RPL26, RPL26L1, RPL26L1-AS1, RPL27, RPL27A, RPL27P1, RPL29, RPL30, RPL31,
RPL32, RPL35A, RPL36, RPL36A, RPL36A-HNRNPH2, RPL38, RPL41, RPL5, RPL6, RPL6P12, RPL7, RPL7A, RPL7L1, RPL9, RPL9P17, RPLP0, RPLP0P2, RPLP1, RPLP2, RPN2, RPP14, RPP21, RPP25L, RPP38, RPP38-DT,
RPP40, RPRD2, RPRM, RPRML, RPS10, RPS10-NUDT3, RPS11, RPS15, RPS16, RPS17, RPS19, RPS20, RPS27A, RPS27L, RPS29, RPS2P46, RPS3, RPS3A, RPS4X, RPS5, RPS6KA5, RPS6KB1, RPS6KB2, RPS6KC1, RPS6KL1,
RPS7, RPS8, RPS9, RPSA, RPSAP31, RPTOR, RPUSD1, RPUSD2, RPUSD4, RRAGA, RRAGC-DT, RRAS, RRBP1, RRM1, RRM2, RRM2B, RRP1, RRP12, RRP1B, RRP36, RRP9, RRS1, RRS1-DT, RSAD1, RSBN1,
RSF1, RSL24D1, RSPH1, RSPH1-DT, RSPH14, RSPH3, RSPO2, RSRC1, RSRC2, RSRP1, RSU1, RTBDN-AS1, RTCA, RTEL1, RTEL1-TNFRSF6B, RTF1, RTKN, RTKN2, RTL10, RTL5, RTN2, RTN3, RTN4, RTN4RL1, RTRAF,
RTTN, RUBCN, RUFY1, RUFY4, RUNDC3B, RUNX2, RUSC1, RUSC2, RUSF1, RUSF1-DT, RUVBL1, RWDD1, RWDD2A, RWDD2B, RWDD3, RWDD3-DT, RWDD4, RXYLT1, RYK, RYR1, S100A1, S100A10, S100A11, S100A13, S100A14,
S100A2, S100A4, S100PBP, S1PR1, S1PR2, S1PR5, SAA2, SAA2-SAA4, SAC3D1, SACK1A, SACK1B, SACK1D, SACM1L, SAE1, SAFB, SAFB2, SAMD10, SAMD11, SAMD12, SAMD13, SAMD14, SAMD4A, SAMD4B, SAMHD1, SAMM50,
SAMTOR, SANBR, SAP18, SAP30BP, SAP30L, SAP30L-AS1, SAR1A, SAR1B, SARAF, SARS2, SART1, SART3, SASH1, SASS6, SAT1, SAT1-DT, SAT2, SATB1, SATB2, SAV1, SAXO2, SAYSD1, SBDS, SBDSP1, SBNO1,
SC5D, SCAANT1, SCAF1, SCAF11, SCAF4, SCAI, SCAMP1, SCAMP2, SCAMP3, SCAND1, SCAND3, SCAP, SCAPER, SCARA5, SCARB1, SCARNA13, SCARNA16, SCARNA17, SCARNA2, SCAT1, SCFD1, SCFD2, SCGB2A2, SCIRT, SCLT1,
SCLY, SCMH1, SCMH1-DT, SCML1, SCN3A, SCN3B, SCN4B, SCN5A, SCN8A, SCNN1A, SCNN1B, SCNN1G, SCO1, SCOC, SCP2, SCPEP1, SCRIB, SCRN1, SCRN2, SCRN3, SCTR-AS1, SDAD1, SDAD1P1, SDCBP, SDCBP2-AS1,
SDCCAG8, SDE2, SDF2, SDF2L1, SDHAF2, SDHAF3, SDHAF4, SDHAP2, SDHAP3, SDHC, SDHD, SDK1, SDK2, SDR39U1, SDR42E1, SEC11A, SEC13, SEC14L1, SEC14L2, SEC22A, SEC22B, SEC22C, SEC23B, SEC23IP, SEC24A,
SEC24B, SEC24C, SEC24D, SEC31A, SEC31B, SEC61B, SEC61G, SEC61G-DT, SEC62, SECISBP2, SECISBP2L, SEH1L, SEL1L, SEL1L3, SELENOF, SELENOH, SELENOI, SELENOK, SELENOM, SELENOOLP, SELENOS, SELENOT, SEM1, SEMA3A, SEMA3B,
SEMA3C, SEMA3D, SEMA3G, SEMA4B, SEMA4C, SEMA4D, SEMA4G, SEMA5B, SEMA6A, SEMA6C, SENP2, SENP3, SENP8, SEPSECS, SEPTIN10, SEPTIN2, SEPTIN7, SEPTIN7-DT, SEPTIN7P9, SEPTIN8, SEPTIN9, SERAC1, SERBP1, SERGEF, SERINC1,
SERINC2, SERINC3, SERINC4, SERINC5, SERP1, SERPINA1, SERPINB5, SERPINB8, SERPINE2, SERPINH1, SERPINI1, SERTAD1, SERTAD2, SERTAD4, SESN1, SESN3, SET, SETD1B, SETD3, SETD4, SETD5, SETD9, SETDB1, SETDB2, SETMAR,
SEZ6L, SEZ6L2, SF1, SF3A1, SF3A3, SF3B1, SF3B3, SF3B4, SF3B5, SF3B6, SFI1, SFN, SFSWAP, SFT2D1, SFT2D2, SFT2D3, SFTPC, SFXN4, SFXN5, SGF29, SGK1, SGK3, SGMS1, SGMS2, SGO1,
SGO2, SGPL1, SGSH, SGSM2, SGSM3, SGTB, SH2B1, SH2B2, SH2B3, SH2D2A, SH2D4A, SH2D5, SH2D6, SH2D7, SH3BGR, SH3BP1, SH3BP2, SH3BP4, SH3BP5, SH3D19, SH3PXD2A-AS1, SH3PXD2B, SH3RF1, SH3RF2, SH3TC2,
SH3TC2-DT, SH3YL1, SHARPIN, SHB, SHBG, SHC1, SHC4, SHCBP1, SHISA4, SHISA5, SHLD2, SHLD3, SHMT1, SHMT2, SHOC1, SHOC2, SHOX2, SHPRH, SHQ1, SHROOM3, SHTN1, SIAE, SIAH1, SIAH2, SIDT2,
SIKE1, SIL1, SINHCAF, SIPA1, SIPA1L3, SIRAL1, SIRPA, SIRT1, SIRT2, SIRT5, SIRT6, SIX2, SIX4, SKA1, SKA3, SKAP1-AS2, SKAP2, SKI, SKIC2, SKIC3, SKOR1, SKOR1-AS1, SKP1, SKP2, SLC10A7,
SLC11A1, SLC11A2, SLC12A2, SLC12A2-DT, SLC12A6, SLC12A7, SLC12A8, SLC12A9, SLC14A1, SLC15A3, SLC16A1, SLC16A10, SLC16A14, SLC16A3, SLC16A5, SLC16A6, SLC16A7, SLC17A5, SLC18B1, SLC19A1, SLC19A2, SLC1A1, SLC1A3, SLC1A5, SLC20A2,
SLC22A14, SLC22A15, SLC22A16, SLC22A23, SLC22A5, SLC22A8, SLC24A1, SLC25A1, SLC25A11, SLC25A12, SLC25A13, SLC25A15, SLC25A16, SLC25A17, SLC25A19, SLC25A20, SLC25A21, SLC25A23, SLC25A24, SLC25A27, SLC25A28, SLC25A3, SLC25A30, SLC25A32, SLC25A35,
SLC25A36, SLC25A37, SLC25A4, SLC25A40, SLC25A42, SLC25A43, SLC25A44, SLC25A48, SLC25A51, SLC25A53, SLC26A11, SLC26A2, SLC26A5, SLC26A6, SLC27A2, SLC27A3, SLC27A4, SLC27A5, SLC27A6, SLC29A2, SLC29A3, SLC2A1, SLC2A1-DT, SLC2A11, SLC2A2,
SLC2A4, SLC2A4RG, SLC30A1, SLC30A4, SLC30A5, SLC30A6, SLC30A6-DT, SLC30A7, SLC31A1, SLC31A2, SLC33A1, SLC33A2, SLC35A3, SLC35A4, SLC35B1, SLC35B3, SLC35B4, SLC35D1, SLC35D2, SLC35E1, SLC35E3, SLC35E4, SLC35F3, SLC35F5, SLC35H1,
SLC36A1, SLC36A4, SLC37A2, SLC37A3, SLC37A4, SLC38A10, SLC38A2, SLC38A2-AS1, SLC38A3, SLC38A4-AS1, SLC38A6, SLC38A9, SLC39A10, SLC39A11, SLC39A4, SLC39A6, SLC39A8, SLC39A9, SLC3A2, SLC41A2, SLC43A1, SLC44A1, SLC44A3, SLC44A3-AS1, SLC45A2,
SLC45A4, SLC46A1, SLC49A4, SLC4A1AP, SLC4A2, SLC4A5, SLC50A1, SLC5A3, SLC5A4-AS1, SLC5A6, SLC60A1, SLC60A2, SLC60A2-DT, SLC61A1, SLC66A2, SLC66A3, SLC67A1, SLC68A1, SLC6A17, SLC6A4, SLC71A1, SLC71A2, SLC7A1, SLC7A11, SLC7A5,
SLC7A6OS, SLC7A7, SLC7A8, SLC9A1, SLC9A3P2, SLC9A4, SLC9A7, SLC9B1, SLC9B2, SLC9C1, SLCO5A1, SLEAR, SLF2, SLIRP-OT1, SLTM, SLX4IP, SLX9, SMAD1, SMAD3, SMAD4, SMAD5, SMAD6, SMAD7, SMAP1, SMAP2,
SMARCA5, SMARCC1, SMARCC2, SMARCD1, SMARCD2, SMARCD3, SMBD1P, SMC1A, SMC1B, SMC2, SMC3, SMC4, SMC5, SMCO4, SMG1, SMG1P1, SMG1P3, SMG5, SMG6, SMG7, SMG7-AS1, SMG8, SMIM13, SMIM15, SMIM2-AS1,
SMIM20, SMIM26, SMIM29-AS1, SMIM30, SMIM5, SMO, SMPD1, SMPD4, SMPD4BP, SMPDL3A, SMPDL3B, SMTN, SMU1, SMURF1, SMURF2, SMYD4, SNAI2, SNAI3-AS1, SNAP23, SNAP47, SNAPC3, SNAPC5, SNCAIP, SND1, SNF8,
SNHG10, SNHG11, SNHG12, SNHG15, SNHG16, SNHG17, SNHG20, SNHG21, SNHG25, SNHG26, SNHG28, SNHG31, SNHG32, SNHG33, SNHG5, SNHG7, SNHG8, SNORA10, SNORA13, SNORA14B, SNORA16A, SNORA24, SNORA24B, SNORA26, SNORA38,
SNORA50C, SNORA64, SNORA65, SNORA68, SNORA71D, SNORA74D, SNORA75, SNORA7A, SNORA80D, SNORA9, SNORC, SNORD104, SNORD118, SNORD12C, SNORD15A, SNORD1C, SNORD20, SNORD35B, SNORD36A, SNORD36B, SNORD36C, SNORD42A, SNORD45B, SNORD45C, SNORD46,
SNORD48, SNORD4A, SNORD50B, SNORD54, SNORD55, SNORD58A, SNORD58B, SNORD59A, SNORD60, SNORD82, SNORD93, SNORD95, SNPH, SNRK, SNRNP40, SNRNP48, SNRNP70, SNRPA, SNRPB, SNRPB2, SNRPC, SNRPD1, SNRPD2, SNRPD3, SNRPE,
SNRPG, SNU13, SNUPN, SNX1, SNX10, SNX10-AS1, SNX11, SNX13, SNX14, SNX15, SNX16, SNX17, SNX18, SNX19, SNX24, SNX25, SNX3, SNX33, SNX4, SNX5, SNX6, SNX7, SNX9, SOAT1, SOCS3,
SOCS3-DT, SOCS4, SOCS7, SOD1, SOD2, SORBS1, SORCS2, SORL1, SORT1, SOS1, SOS2, SOWAHB, SOWAHD, SOX13, SOX15, SOX2-OT, SOX6, SOX9, SOX9-AS1, SP100, SP110, SP2, SP3, SP5, SP6,
SP7, SPA17, SPACA6, SPAG1, SPAG5, SPAG9, SPAST, SPATA1, SPATA17, SPATA2, SPATA20, SPATA24, SPATA4, SPATA41, SPATA6, SPATA6L, SPATA7, SPATS2L, SPCS1, SPCS2, SPCS3, SPCS3-AS1, SPDL1, SPDYC, SPECC1,
SPECC1L, SPECC1L-ADORA2A, SPEF1, SPEF2, SPEG, SPG11, SPG21, SPHK1, SPHK2, SPICE1, SPIN1, SPINDOC, SPINK2, SPINT2, SPIRE2, SPMIP5, SPNS3, SPOCD1, SPOCK1, SPOCK3, SPOP, SPOPL, SPOUT1, SPP1, SPPL2B,
SPPL3, SPRED1, SPRED2, SPRING1, SPRTN, SPRY1, SPRY3, SPRY4, SPRYD4, SPTAN1, SPTB, SPTBN4, SPTBN5, SPTSSA, SPTSSB, SPTY2D1, SQLE, SQLE-DT, SQSTM1, SRA1, SRCAP, SRCAP-AS1, SRCIN1, SRD5A3, SRD5A3-AS1,
SREBF2, SREK1, SRGAP1, SRGAP3, SRP54, SRP72, SRP9, SRPK1, SRPK2, SRPRB, SRPX2, SRR, SRRD, SRRM1, SRRM2, SRRM2-AS1, SRRM3, SRRM5, SRSF1, SRSF10, SRSF11, SRSF2, SRSF3, SRSF4, SRSF5,
SRSF7, SRSF8, SRSF9, SS18, SS18L1, SS18L2, SSB, SSBP1, SSBP2, SSH1, SSH3, SSNA1, SSR1, SSR3, SSR4P1, SSTR5, SSTR5-AS1, SSU72, SSU72-AS1, SSUH2, ST14, ST20, ST20-MTHFS, ST3GAL3, ST3GAL6,
ST6GAL1, ST6GALNAC6, ST7-AS1, ST7-OT4, ST7L, STAG1, STAG2, STAG3, STAG3L3, STAM2, STAMBPL1, STAR, STARD10, STARD13, STARD4, STAT1, STAT2, STAT3, STAT4, STAT4-AS1, STAT5A, STAU2, STEAP1, STEAP2, STEAP2-AS1,
STEAP4, STIL, STIM1, STIM2, STING1, STIP1, STK10, STK11IP, STK17A, STK17B, STK24, STK3, STK32C, STK33, STK38L, STK39, STK4, STK4-DT, STK40, STMN1, STN1, STOML1, STON2, STOX1, STOX2,
STPG1, STPG2, STPG4, STRADA, STRADB, STRAP, STRBP, STRC, STRIP1, STRIP2, STRN, STRN4, STUM, STX11, STX12, STX16, STX16-NPEPL1, STX17, STX1A, STX2, STX3, STX5-DT, STX8, STXBP1, STXBP3,
STXBP4, STYK1, STYXL1, SUB1, SUCLA2, SUCLA2-AS1, SUCLG1, SUFU, SUGCT, SUGP2, SUGT1, SUGT1-DT, SUGT1P3, SUGT1P4-STRA6LP, SUGT1P4-STRA6LP-CCDC180, SULF2, SULT1C2, SULT6B1, SUMF2, SUMO1, SUMO2, SUN2, SUPT16H, SUPT20H, SUPT3H,
SUPT4H1, SUPT7L, SUPV3L1, SUSD1, SUV39H1, SVBP, SVIL, SVIL-AS1, SVIP, SVOP, SWAP70, SWT1, SYCE2, SYCE3, SYF2, SYK, SYMPK, SYN2, SYNCRIP, SYNE1, SYNE3-AS1, SYNE4, SYNGAP1, SYNGR4, SYNJ1,
SYNJ2, SYNJ2BP, SYNJ2BP-COX16, SYNM, SYNPO2, SYNPO2L-AS1, SYNPR, SYNRG, SYP, SYPL1, SYS1, SYS1-DBNDD2, SYT12, SYT17, SYT5, SYT6, SYT9-AS1, SYTL1, SYTL2, SZRD1, SZT2, TAB1, TAB2, TAB3, TACC1,
TACC2, TACC3, TACO1, TADA1, TADA2A, TADA3, TAF10, TAF11, TAF12, TAF13, TAF15, TAF1B, TAF1C, TAF1D, TAF2, TAF4B, TAF5, TAF5L, TAF7, TAF8, TAF9, TAF9B, TAFA2, TAGLN2, TAMM41,
TANC2, TANK, TAOK1, TAOK2, TAP1, TAP2, TAPBPL, TARDBP, TARID, TARS2, TARS3, TAS1R1, TASOR, TASP1, TAT-AS1, TATDN1, TATDN3, TAX1BP1, TAX1BP1-AS1, TAX1BP3, TBC1D10B, TBC1D13, TBC1D14, TBC1D19, TBC1D20,
TBC1D22A, TBC1D23, TBC1D2B, TBC1D30, TBC1D31, TBC1D32, TBC1D4, TBC1D5, TBC1D8, TBC1D8-AS1, TBC1D9B, TBCA, TBCB, TBCCD1, TBCD, TBCEL, TBL1XR1, TBL2, TBP, TBPL1, TBX6, TBXAS1, TCAIM, TCAM1P, TCEA1,
TCEANC2, TCF19, TCF25, TCF3, TCF7, TCF7L2, TCHP, TCIRG1, TCOF1, TCP11L1, TCTA, TCTN1, TCTN2, TCTN3, TDG, TDP1, TDP2, TDRD10, TDRD3, TDRD7, TDRKH, TDRKH-AS1, TEAD4, TEC, TECPR1,
TECPR2, TEFM, TEN1, TEN1-CDK3, TENM3, TENT2, TENT4A, TENT4B, TENT5A, TEP1, TERF1, TERF2, TES, TESC, TET1, TET2, TEX10, TEX2, TEX261, TEX264, TEX30, TEX48, TEX9, TFAM, TFAP2A,
TFAP2C, TFAP4, TFB1M, TFB2M, TFCP2, TFDP1, TFDP2, TFEB, TFG, TFPI, TFR2, TFRC, TGDS, TGFA, TGFBR1, TGFBR2, TGFBR3, TGFBRAP1, TGIF1, TGILR, TGM2, TGOLN2, TGS1, THADA, THAP10,
THAP2, THAP3, THAP5, THAP6, THAP7, THAP7-AS1, THAP8, THAP9, THAP9-AS1, THBS3, THBS3-AS1, THEM4, THEM6, THG1L, THNSL1, THOC1, THOC5, THOC6, THOC7, THOP1, THRAP3, THRB, THTPA, THUMPD1, THUMPD3,
THUMPD3-AS1, THYN1, TIA1, TIAL1, TICRR, TIFA, TIGAR, TIGD1, TIGD2, TIGD3, TIGD6, TIGIT, TIMELESS, TIMM13, TIMM21, TIMM22, TIMM29, TIMM44, TIMM50, TIMM8B, TIMM9, TIMMDC1, TINF2, TIPARP, TIPE2,
TIPE3, TIPIN, TIPRL, TIRAP-AS1, TJAP1, TJP1, TJP2, TJP3, TK2, TKFC, TKT, TLCD1, TLCD2, TLCD3A, TLCD3B, TLCD4, TLCD4-RWDD3, TLDC2, TLE1, TLE2, TLE6, TLK1, TLK2, TLL1, TLL2,
TLN2, TLR3, TM2D1, TM2D2, TM2D3, TM4SF19, TM4SF19-AS1, TM7SF2, TM7SF3, TM9SF1, TM9SF3, TMA16, TMA7, TMBIM1, TMBIM4, TMBIM6, TMC1, TMC4, TMC5, TMC7, TMC8, TMCC1, TMCC1-DT, TMCC2, TMCC3,
TMCO1, TMCO4, TMCO6, TMED10, TMED2, TMED3, TMED4, TMED5, TMED7, TMED7-TICAM2, TMEM101, TMEM105, TMEM106A, TMEM106B, TMEM106C, TMEM108, TMEM116, TMEM117, TMEM121, TMEM126A, TMEM126B, TMEM127, TMEM128, TMEM129, TMEM131,
TMEM138, TMEM143, TMEM144, TMEM147, TMEM147-AS1, TMEM14A, TMEM14B, TMEM14B-DT, TMEM14C, TMEM165, TMEM167B, TMEM168, TMEM169, TMEM17, TMEM170A, TMEM170B, TMEM177, TMEM179B, TMEM18, TMEM181, TMEM182, TMEM183A, TMEM184A, TMEM184C, TMEM185A,
TMEM192, TMEM198, TMEM198B, TMEM200B, TMEM205, TMEM209, TMEM214, TMEM216, TMEM217, TMEM221, TMEM222, TMEM229B, TMEM230, TMEM231, TMEM232, TMEM234, TMEM242, TMEM243, TMEM244, TMEM245, TMEM248, TMEM250, TMEM254, TMEM259, TMEM260,
TMEM263, TMEM263-DT, TMEM267, TMEM272, TMEM274P, TMEM30A-DT, TMEM33, TMEM35B, TMEM39A, TMEM40, TMEM41A, TMEM42, TMEM43, TMEM44, TMEM45A, TMEM50A, TMEM50B, TMEM52, TMEM59, TMEM60, TMEM62, TMEM63A, TMEM63B, TMEM63C, TMEM65,
TMEM67, TMEM68, TMEM69, TMEM70, TMEM74B, TMEM79, TMEM82, TMEM86A, TMEM87A, TMEM87B, TMEM8B, TMEM9, TMEM91, TMEM94, TMEM97, TMEM9B, TMF1, TMOD2, TMOD3, TMPO, TMPOP2, TMSB10, TMSB4X, TMSB4XP4, TMT1B,
TMTC2, TMTC3, TMUB2, TMX1, TMX2, TMX2-CTNND1, TMX3, TMX4, TNFAIP8, TNFRSF10A, TNFRSF10A-DT, TNFRSF10B, TNFRSF10C, TNFRSF19, TNFRSF21, TNFRSF6B, TNFRSF8, TNFSF9, TNIK, TNIP1, TNIP2, TNK2, TNKS, TNKS2, TNKS2-DT,
TNNT1, TNPO1, TNPO2, TNRC6A, TNRC6B, TNRC6C, TNRC6C-AS1, TNS2, TNS4, TOB1, TOB1-AS1, TOB2, TOGARAM1, TOGARAM2, TOMM20, TOMM20L, TOMM22, TOMM34, TOMM40, TOMM40L, TOMM5, TOMM6, TOMM70, TOP1, TOP1MT,
TOP2B, TOP6BL, TOR1A, TOR1AIP1, TOR1B, TOR2A, TOR3A, TOR4A, TP53, TP53BP1, TP53BP2, TP53I11, TP53I13, TP53I3, TP53INP1, TPBG, TPCN1, TPD52, TPD52L1, TPD52L2, TPGS1, TPGS2, TPH2, TPI1, TPI1P2,
TPK1, TPM1, TPM3P9, TPP2, TPR, TPRA1, TPRG1, TPRKB, TPST1, TPX2, TRA2A, TRA2B, TRABD, TRABD2B, TRADD, TRAF3, TRAF3IP2-AS1, TRAF4, TRAF6, TRAF7, TRAFD1, TRAK1, TRAK2, TRAM1, TRAM2,
TRAM2-AS1, TRAP1, TRAPPC10, TRAPPC11, TRAPPC12, TRAPPC13, TRAPPC2L, TRAPPC3, TRAPPC6B, TRAPPC8, TRAPPC9, TRAV13-1, TRAV40, TRAV41, TRAV5, TRAV8-3, TRAV8-6, TRBV13, TRBV20-1, TRBV8-1, TRBV9, TRCR1, TRDMT1, TREH, TRERF1,
TREX1, TRG-AS1, TRGV1, TRGV7, TRGV9, TRHDE, TRIAP1, TRIB1, TRIB2, TRIM11, TRIM14, TRIM15, TRIM2, TRIM21, TRIM23, TRIM24, TRIM25, TRIM26, TRIM27, TRIM28, TRIM3, TRIM32, TRIM35, TRIM36, TRIM37,
TRIM38, TRIM4, TRIM41, TRIM44, TRIM45, TRIM46, TRIM47, TRIM52, TRIM56, TRIM59, TRIM59-IFT80, TRIM6, TRIM6-TRIM34, TRIM65, TRIM68, TRIM69, TRIM9, TRIO, TRIOBP, TRIP10, TRIP11, TRIP12, TRIP4, TRIP6, TRIQK,
TRIT1, TRMO, TRMT10C, TRMT11, TRMT112, TRMT13, TRMT1L, TRMT44, TRMT5, TRMT6, TRMT61B, TRNT1, TRPC2, TRPC4AP, TRPM6, TRPM7, TRPM8, TRPV2, TRPV6, TRUB1, TRUB2, TSACC, TSC2, TSC22D1, TSC22D2,
TSEN15, TSEN2, TSEN54, TSFM, TSG101, TSGA10, TSHR, TSLIG3B, TSLIG3C, TSLP, TSN, TSNARE1, TSNAX, TSNAX-DISC1, TSNAX-DT, TSNAXIP1, TSPAN1, TSPAN10, TSPAN12, TSPAN14, TSPAN33, TSPAN9, TSPEAR-AS1, TSPYL1, TSR1,
TSSK6, TSTD1, TSTD3, TTBK2, TTC12, TTC12-DT, TTC13, TTC17, TTC19, TTC21B, TTC23, TTC23L, TTC23L-AS1, TTC24, TTC28-AS1, TTC31, TTC32, TTC33, TTC38, TTC39A, TTC39B, TTC39C, TTC4, TTC41P, TTC5,
TTC7A, TTC8, TTC9C, TTF1, TTF2, TTI2, TTK, TTLL1, TTLL11, TTLL3, TTLL4, TTLL5, TTLL6, TTLL7, TTPAL, TTYH1, TTYH2, TUBA1A, TUBA1B, TUBA1C, TUBA4A, TUBB, TUBB2A, TUBB3, TUBB4B,
TUBB8, TUBB8P1, TUBD1, TUBE1, TUBG1, TUBG2, TUBGCP3, TUBGCP4, TUBGCP5, TUBGCP6, TUFM, TUFT1, TULP3, TULP4, TUSC2, TUT1, TUT4, TWNK, TWSG1-DT, TXLNG, TXN2, TXNDC11, TXNDC12, TXNDC15, TXNDC16,
TXNDC17, TXNDC9, TXNL1, TXNL4A, TXNL4B, TXNRD1, TXNRD2, TYMS, TYRO3, TYW3, TYW5, U2AF2, U2SURP, U2SURP-AS1, U47924.2, UACA, UAP1, UBA2, UBA5, UBA52, UBA6-DT, UBALD1, UBALD2, UBAP1, UBAP2,
UBAP2L, UBASH3B, UBE2A, UBE2C, UBE2D2, UBE2D3, UBE2D4, UBE2E3, UBE2F, UBE2F-SCLY, UBE2J1, UBE2L6, UBE2N, UBE2O, UBE2Q1, UBE2V1P4, UBE2V2, UBE2W, UBE2Z, UBE3B, UBE3D, UBE4A, UBE4B, UBFD1, UBIAD1,
UBL5, UBL7, UBL7-DT, UBLCP1, UBN2, UBOX5, UBP1, UBQLN1, UBQLN2, UBR1, UBR2, UBR3, UBR4, UBR7, UBTF, UBXN1, UBXN11, UBXN2A, UBXN2B, UBXN4, UBXN6, UBXN7, UCHL3, UCHL5, UCK2,
UCKL1, UEVLD, UFD1-AS1, UFL1, UGCG, UGDH, UGDH-AS1, UGGT1, UGGT2, UHMK1, UIMC1, ULBP3, ULK1, ULK3, ULK4, UMAD1, UMPS, UNC13A, UNC13B, UNC13D, UNC5B, UNC5CL, UNG, UNK, UPF1,
UPF3A, UPP1, UPP2, UPRT, UQCC1, UQCC2, UQCC3, UQCC4, UQCC5, UQCC6, UQCR11, UQCRB, UQCRB-AS1, UQCRC1, UQCRQ, URB1, URB2, URGCP, URM1, UROD, UROS, USF1, USHBP1, USO1, USP13,
USP15, USP18, USP2, USP2-AS1, USP20, USP21, USP24, USP25, USP28, USP3, USP3-AS1, USP30, USP31, USP32, USP34, USP34-DT, USP37, USP38, USP38-DT, USP39, USP4, USP40, USP42, USP43, USP45,
USP46, USP48, USP53, USP54, USP7, USP8, USPL1, UST, UTP11, UTP15, UTP23, UTP25, UTP3, UTP4, UTP6, UTRN, UXS1, UXT-AS1, VAC14, VAMP1, VAMP4, VAMP8, VANGL1, VAPA, VAPB,
VARS1, VARS2, VASP, VAT1, VCL, VCP, VCPIP1, VCPKMT, VDAC3, VDR, VEGFA, VEPH1, VEZF1, VEZT, VGLL3, VGLL4, VHL, VILL, VIM, VIM-AS1, VIPAS39, VIPR1, VIRMA, VIRMA-DT, VKORC1,
VMA12, VMP1, VOPP1, VPS13A, VPS13B, VPS13B-DT, VPS13C, VPS13D, VPS18, VPS25, VPS26A, VPS26B, VPS26C, VPS28, VPS29, VPS33B, VPS33B-DT, VPS35, VPS35L, VPS36, VPS37A, VPS37C, VPS39, VPS41, VPS45,
VPS4B, VPS50, VPS51, VPS53, VPS54, VPS72, VPS8, VPS9D1, VPS9D1-AS1, VRK1, VRK2, VRK3, VRTN, VSIG10, VSIR, VSNL1, VTA1, VTCN1, VTI1A, VTRNA1-1, VTRNA1-2, VTRNA1-3, VWA5A, VWA5B2, VWA7,
VWA8, VWA8-AS1, VWC2L, VWDE, WAC, WAPL, WAPL-DT, WARS2, WARS2-AS1, WASF1, WASHC2C, WASHC2FP, WASHC4, WASL, WASL-DT, WBP11, WBP2, WDFY1, WDFY2, WDFY3, WDFY3-AS2, WDHD1, WDPCP, WDR11, WDR11-DT,
WDR12, WDR19, WDR20, WDR25, WDR26, WDR27, WDR3, WDR31, WDR36, WDR37, WDR38, WDR4, WDR41, WDR45, WDR47, WDR48, WDR53, WDR54, WDR55, WDR5B, WDR5B-DT, WDR6, WDR62, WDR7, WDR70,
WDR73, WDR74, WDR75, WDR81, WDR82, WDR87, WDR89, WDR93, WDSUB1, WDTC1, WEE2-AS1, WFDC10A, WFDC21P, WFDC3, WFS1, WHR1, WIPF2, WIPI2, WLS, WNK4, WNT1, WNT10A, WNT10B, WNT11, WNT2B,
WRAP53, WSB1, WSB2, WSCD1, WSCD2, WTAP, WWC2-AS1, WWOX, XKR4-AS1, XKR9, XKRX, XNDC1N, XPA, XPC, XPNPEP1, XPO1, XPO5, XPO6, XPO7, XPOT, XPOTP1, XPR1, XRCC1, XRCC5, XRN1,
XRN2, XRRA1, XXYLT1, XYLB, XYLT1, YAE1, YAE1-DT, YAF2, YAP1, YAP1-DT, YARS1, YARS2, YBEY, YBX1, YBX3, YEATS4, YIPF1, YIPF2, YIPF3, YIPF4, YIPF5, YJU2, YJU2B, YLPM1, YME1L1,
YOD1, YTHDC1, YTHDC2, YTHDF2, YWHAE, YWHAH-AS1, YWHAZ, YY1, YY1AP1, Y_RNA, Z95114.4, Z98752.4, Z99572.1, Z99774.1, ZBBX, ZBED11, ZBED3, ZBED3-AS1, ZBED4, ZBED5, ZBED5-AS1, ZBED6, ZBED8, ZBED8L, ZBTB1,
ZBTB10, ZBTB12, ZBTB14, ZBTB16, ZBTB17, ZBTB18, ZBTB20, ZBTB20-AS1, ZBTB25, ZBTB26, ZBTB35, ZBTB37, ZBTB38, ZBTB4, ZBTB41, ZBTB42, ZBTB49, ZBTB8A, ZC2HC1A, ZC3H10, ZC3H11A, ZC3H13, ZC3H14, ZC3H15, ZC3H3,
ZC3H6, ZC3H7A, ZC3H7B, ZC3H8, ZC3HAV1, ZC3HC1, ZCCHC10, ZCCHC17, ZCCHC2, ZCCHC24, ZCCHC4, ZCCHC8, ZCCHC9, ZCRB1, ZCWPW1, ZCWPW2, ZDHHC13, ZDHHC17, ZDHHC18, ZDHHC2, ZDHHC3, ZDHHC4, ZDHHC5, ZDHHC6, ZDHHC7,
ZDHHC8, ZDHHC8BP, ZDHHC9, ZEB1, ZEB1-AS1, ZFAND1, ZFAND2A, ZFAND2A-DT, ZFAND2B, ZFAND4, ZFAND5, ZFAND6, ZFAS1, ZFC3H1, ZFHX2, ZFHX3-AS1, ZFHX4, ZFP1, ZFP36, ZFP36L1, ZFP37, ZFP41, ZFP62, ZFP64, ZFP91,
ZFPL1, ZFTRAF1, ZFX, ZFX-AS1, ZFYVE19, ZFYVE26, ZFYVE27, ZFYVE9, ZGPAT, ZGRF1, ZHX1, ZHX2, ZKSCAN2, ZKSCAN3, ZKSCAN4, ZKSCAN8, ZMAT2, ZMAT3, ZMIZ1, ZMPSTE24, ZMYM1, ZMYM4, ZMYND10, ZMYND11, ZMYND12,
ZMYND8, ZNF106, ZNF107, ZNF112, ZNF114, ZNF121, ZNF133, ZNF138, ZNF143, ZNF143-AS1, ZNF148, ZNF16, ZNF165, ZNF17, ZNF174, ZNF18, ZNF180, ZNF181, ZNF189, ZNF19, ZNF2, ZNF200, ZNF207, ZNF212, ZNF213,
ZNF213-AS1, ZNF214, ZNF215, ZNF219, ZNF221, ZNF222, ZNF226, ZNF227, ZNF23, ZNF230, ZNF230-DT, ZNF232, ZNF232-AS1, ZNF235, ZNF236, ZNF236-DT, ZNF248, ZNF25, ZNF25-DT, ZNF250, ZNF251, ZNF263, ZNF273, ZNF277, ZNF280C,
ZNF281, ZNF282, ZNF286A, ZNF292, ZNF3, ZNF324, ZNF333, ZNF335, ZNF337, ZNF337-AS1, ZNF33A, ZNF33B, ZNF34, ZNF343, ZNF346, ZNF35, ZNF354A, ZNF354B, ZNF362, ZNF365, ZNF367, ZNF37BP, ZNF383, ZNF385A, ZNF385B,
ZNF391, ZNF394, ZNF395, ZNF397, ZNF398, ZNF407-AS1, ZNF410, ZNF414, ZNF423, ZNF425, ZNF430, ZNF438, ZNF440, ZNF441, ZNF444, ZNF45, ZNF451, ZNF473, ZNF484, ZNF487, ZNF488, ZNF490, ZNF497, ZNF500, ZNF503-AS1,
ZNF511, ZNF514, ZNF516, ZNF517, ZNF518A, ZNF518B, ZNF532, ZNF546, ZNF548, ZNF552, ZNF554, ZNF557, ZNF558, ZNF559, ZNF559-ZNF177, ZNF561, ZNF561-AS1, ZNF562, ZNF564, ZNF566, ZNF566-AS1, ZNF56P, ZNF572, ZNF573, ZNF574,
ZNF575, ZNF576, ZNF579, ZNF580, ZNF581, ZNF585B, ZNF587B, ZNF589, ZNF592, ZNF593, ZNF594, ZNF594-DT, ZNF596, ZNF599, ZNF607, ZNF609, ZNF613, ZNF616, ZNF619, ZNF620, ZNF621, ZNF622, ZNF623, ZNF624, ZNF638,
ZNF639, ZNF641, ZNF644, ZNF648, ZNF652, ZNF652-AS1, ZNF654, ZNF655, ZNF668, ZNF669, ZNF670, ZNF670-ZNF695, ZNF675, ZNF680, ZNF682, ZNF684, ZNF688, ZNF689, ZNF691, ZNF691-DT, ZNF692, ZNF692-DT, ZNF695, ZNF696, ZNF697,
ZNF704, ZNF706, ZNF708, ZNF714, ZNF721, ZNF724, ZNF74, ZNF740, ZNF746, ZNF76, ZNF761, ZNF764, ZNF765, ZNF767P, ZNF77, ZNF770, ZNF771, ZNF774, ZNF775, ZNF776, ZNF778, ZNF778-DT, ZNF780B, ZNF782, ZNF783,
ZNF786, ZNF787, ZNF79, ZNF791, ZNF800, ZNF821, ZNF823, ZNF827, ZNF830, ZNF839, ZNF84, ZNF84-DT, ZNF843, ZNF852, ZNF860, ZNF862, ZNF892, ZNF91, ZNF92, ZNFX1, ZNHIT6, ZNRD2, ZNRF1, ZNRF2, ZSCAN16-AS1,
ZSCAN2, ZSCAN21, ZSCAN25, ZSCAN26, ZSCAN29, ZSCAN31, ZSCAN32, ZSCAN9, ZSWIM3, ZSWIM6, ZSWIM7, ZW10, ZXDC, ZYX, ZZEF1, ZZZ3
